# 206 min post first-cleavage Ce

Organism: Caenorhabditis elegans
Source: WormBase development annotations

The time period encompassing the 206th minute post first cleavage at 20 Centigrade with respect to Sulston's lineage tree.

Genes expressed at this stage: WBPaper00040986 (112):
alr-1, aptf-4, attf-2, attf-4, B0310.2, C25D7.10, C50F7.5, cdc-5L, ceh-16, ceh-21, ceh-27, ceh-36, ceh-41, ceh-43, ceh-6, cep-1, cnd-1, cwn-1, dhhc-10, die-1, dmd-4, dpl-1, dpy-31, dsl-1, eef-1A.1,
egl-27, egl-5, elt-1, elt-2, elt-6, eor-1, F16B12.6, F21D5.9, fkh-4, gadr-1, glp-1, his-72, hlh-1, hlh-16, hlh-26, hlh-3, hmg-1.2, hmg-11, hnd-1, hsp-3, irx-1, isw-1, lgmn-1, lin-1, lin-11,
lin-13, lin-26, lin-32, lin-39, lir-2, lsy-27, mab-5, madf-10, mel-28, mep-1, mir-57, mml-1, mnm-2, moe-3, myrf-2, nfyb-1, nhr-171, nhr-2, nhr-23, nhr-25, nhr-49, nhr-57, nhr-67, nhr-68, nhr-69,
nhr-79, nob-1, pal-1, pax-3, pbrm-1, pes-1, pgp-2, pgp-3, pha-4, pros-1, R144.3, rad-54.L2, rbm-26, ref-1, ref-2, saeg-2, sdz-28, sdz-38, sea-1, skr-8, sma-9, sup-37, swsn-7, T22C8.3, tbx-11,
tbx-35, tbx-38, tbx-8, tbx-9, tlp-1, tps-2, ttx-3, unc-130, vab-7, zip-8, zip-9, ZK185.1

Identifier: WBls:0000317
Parent terms: is a occurrent; is a C. elegans life stage occurring during gastrulation; part of gastrulating embryo Ce
